Gene set: up HS 10min LPS vs ctrl RAW264.7 macrophage (Mouse) [20222745]
Species: Mus musculus
Database: Enrichr library SILAC Phosphoproteomics
Study: PMID:20222745
Set type: proteins whose phosphorylation changes after a perturbation
Resource: http://amp.pharm.mssm.edu/lib/keacommandline.jsp

Genes (97):
Bckdha Melk Map3k2 Aff4 Rassf2 Rps27 Rptor Azi2 Ccnt1 Mief1 Map4k1 Ttk Nup188 Arhgap10 Srp72 Gsk3a Prkcd Map2k5 Cdk9 Rps6ka1 Ccnt2 Cetn2 Mov10 Mllt1 Nup98
Pip5k1b Vps50 Tnip2 Clk2 Ikbke Trrap Tns3 Nuf2 Camk2d Map3k20 Als2 Snapin RP23-81D2.2-003 Aff1 Xpo4 Atxn2l Lrrk2 Cog3 Gbf1 Map3k3 Tbk1 Mark2 Nudt5 Pkn1 Ell2
Tank Mid1ip1 Map3k1 Prkd2 Ripk2 Abcf1 Fer Csf1r Pik3c2a Gak Dennd1a Cdk18 KIAA0528 Ptk2b Rplp2 Bmp2k Aak1 Sik2 Ssr3 Larp1 Tram1 Fes CDC2 Abl2 Prkd3
Rps6ka5 Nek9 Tec Sack1g Rab6a Arfgef1 Prkch Cdk17 Ulk3 Rps6ka4 Nup93 Cdk16 Gys1 Nek1 Camk2g Phkb Prkag2 Pak4 Prkaca Cilk1 Cdk2 Prkacb
